Disease: congenital heart defects, multiple types, 4
Species: Homo sapiens
Database: GenCC gene-disease validity submissions
Identifier: MONDO:0014344

Genes (1):
- NR2F2 (nuclear receptor subfamily 2 group F member 2): moderate (autosomal dominant, Ambry Genetics); strong (autosomal dominant, Labcorp Genetics (formerly Invitae)) PMID:10215630 PMID:24702954
